Organism: Homo sapiens
Source: Enrichr library Jensen COMPARTMENTS
Set type: proteins located in a subcellular compartment
Resource: http://compartments.jensenlab.org/

Genes (189):
ABR, ACTA1, ADAM9, ADD2, ADGRV1, AGFG1, AGL, AIRE, AKR1B10, ANO2, AQR, ARFIP2, ARSD, ARSL, ASIC1, BDH2, BGLAP, BLTP1, C2, CACNA1S, CAMK1, CANX, CCL1, CDK9, CELF1,
CETN1, CLEC2A, CMAS, CMKLR1, CNTN6, CORO1C, CSN1S1, CUL3, CYP11B1, CYP11B2, DCLK1, DESI2, DNAH11, DYNC1I2, DYNLL1, EBF1, EDIL3, EDN2, EDN3, EFNA5, ENAM, EPM2A, EXOSC4, F2, F5,
FBRS, FGF9, FTO, FXYD5, GABRB1, GET4, GFOD3P, GLIS3, GPR176, GSTM1, HCCS, HES1, HSA-MIR-22-3P, HSA-MIR-491-5P, IFNL3, IL16, IL4I1, INS, ITGA2, KANSL3, KCNC4, KIAA0753, KIF17, LIPA, LMCD1,
LVRN, LY86, LY96, MARCHF6, MARCO, MAS1, MATN1, MBL2, MEPE, MGAM, MMD, MRAS, MYBPC1, MYC, NAA35, NDNF, NDUFB4, NOC2L, NOTO, NPHS1, NPVF, NPW, NRTN, NSD2, OMD,
P4HB, PAGE1, PANX2, PDE10A, PDLIM1, PDLIM4, PGPEP1, PHKA2, PIGG, PIR, PLCL1, POR, POU2F3, PPAT, PRSS57, PSCA, PTGDR, PYURF, QDPR, RAET1E, RALGAPA1, RBM28, RBM8A, RCC2, REEP5,
REN, RFX6, RNU105C, RUNX1T1, RYR1, SALL4, SCARNA7, SCD, SCLY, SEMA3C, SERINC3, SHPK, SLC26A5, SLC30A10, SLC30A8, SLC35G5, SLC45A2, SLC4A1, SLC6A4, SNORA65, SNORA70, SNORD25, SNORD31, SNORD37, SNORD47,
SNORD48, SNORD50A, SNORD60, SNORD80, SNRPE, SOX5, SPRY2, SPTB, SSNA1, STAG1, STAG2, SUCO, TAPBP, TCF12, TDRD3, TGFB1, TMTC1, TNC, TNF, TNFSF12, TP73, TRIM11, TRIM58, TRIP12, TRPM6,
UBE2J1, UCN, UCN2, URI1, USO1, UTP4, UTS2, WDFY2, WHRN, XCL1, XK, YBX2, ZMYND11, ZNF729

Set: Asi complex
